Organism: Macaca mulatta
Source: Gene Ontology annotations
Aspect: cellular component
Evidence codes: IEA electronic annotation

Genes annotated directly (4):
- RASAL3 (RAS protein activator like 3): located in, IEA
- VAMP4 (vesicle associated membrane protein 4): is active in, IEA
- SNAP23 (synaptosome associated protein 23): is active in, IEA
- PLCB3 (phospholipase C beta 3): located in, IEA

Further genes annotated to more specific terms (191):
RGS8, GNB1, LSS, ALOX15, GRK2, GNAT2, PTPN22, C2CD2L, GNA11, SLC4A1, CDK16, KAT2A, PKP4, PLEKHA4, A0A5F8A6J7, MAP2K2, GNG3, LYN, PKD2, SPPL3, S100A6, TIRAP, CERS2, CHMP4B, EPM2A,
MICALL1, ATP2C2, CYTH1, TRAF5, RHOA, LRRK2, FES, LITAF, STAC, CGAS, MYH10, FER, BAIAP2, QTRT2, BIRC2, MYO1F, NPC1, GNA14, LOC114669853, SNX5, GNG13, RGS17, BORCS5, HK3, GNG7,
SPTSSA, GNB2, TH, SPPL2C, GNGT1, KCNAB1, GNA13, GNAO1, SQLE, GNAL, LOC694289, GEM, DEGS1, SNX18, NPHS2, ANK1, STAC2, GNB3, RGS5, CFP, CERK, DLG1, RNF31, KDSR, GNAT3,
SPPL2A, PPP3CA, GNAQ, HMGCR, ALG5, CD2, HTRA2, GNAT1, FERMT2, PTP4A1, SYAP1, NLRP10, RGS18, RGS20, PLCD3, RGS1, GNB4, RGS2, MYD88, G6PD, RGS21, A0A1D5QK65, LOC106994601, AKAP5, BECN1,
SAMD12, CDH1, HCK, SOCS3, PTPN7, TRAF2, EPM2AIP1, JAK1, AJAP1, RGS19, RGS13, OTULINL, GNG5, GNG12, AP4B1, DNAJC25, GNAI3, MIEN1, RASGRP4, RASA3, JAK2, SPPL2B, HK2, KCNIP1, SPTLC1,
GNAZ, RGS4, GNA15, TRAF6, SAMD10, PITPNM2, QTRT1, GNGT2, TGM3, CERS1, CDIP1, GNAI2, GNG10, GNG2, SHROOM4, PGM5, LOC106995642, ALG2, MYH9, STAC3, ASPSCR1, FDFT1, EPN3, PI4KB, IQGAP1,
PLCD4, CERS4, CYLD, ITPR3, GPR88, GNG4, CHMP4C, TRPM7, PLCD1, JAK3, RAB21, TRAF3, PRMT8, ARF1, RACGAP1, ALG13, ESYT3, RGS16, STARD3, LDLRAP1, HK1, DACT3, PTPN1, TYK2, PTPN4,
VAPA, GM2A, LITAFD, GNB5, DSG1, GNAI1, HM13, SPTLC2, HID1, GNG11, NCF1, GCK, CHMP7, HKDC1, PTPN3, GNA12

GO term: cytoplasmic side of membrane
The leaflet of a membrane that faces the cytoplasm, including any protein embedded in, attached to, or peripherally associated with it.
Identifier: GO:0098562
Parent terms: is a side of membrane
Child terms with annotated genes: cytoplasmic side of plasma membrane (138); cytoplasmic side of endosome membrane (8); cytoplasmic side of mitochondrial outer membrane (10); cytoplasmic side of transport vesicle membrane (1); cytoplasmic side of Golgi membrane (2); cytoplasmic side of endoplasmic reticulum membrane (29); cytoplasmic side of lysosomal membrane (6); cytoplasmic side of trans-Golgi network membrane (3)
